Organism: Homo sapiens
Source: miEAA, GO Annotations indirect mature

microRNAs (240):
hsa-let-7a-5p, hsa-let-7c-5p, hsa-let-7f-5p, hsa-miR-1-3p, hsa-miR-101-3p, hsa-miR-103a-3p, hsa-miR-10b-5p, hsa-miR-1228-3p, hsa-miR-1229-3p, hsa-miR-1236-3p, hsa-miR-124-3p, hsa-miR-125a-3p, hsa-miR-1260b, hsa-miR-1273h-5p, hsa-miR-128-1-5p, hsa-miR-128-3p, hsa-miR-1295b-5p, hsa-miR-1296-5p, hsa-miR-1297, hsa-miR-133a-3p, hsa-miR-133b, hsa-miR-145-5p, hsa-miR-149-3p, hsa-miR-149-5p, hsa-miR-151a-3p,
hsa-miR-152-3p, hsa-miR-153-3p, hsa-miR-15a-5p, hsa-miR-15b-5p, hsa-miR-16-5p, hsa-miR-186-5p, hsa-miR-1912-3p, hsa-miR-192-5p, hsa-miR-193b-3p, hsa-miR-194-3p, hsa-miR-195-5p, hsa-miR-1972, hsa-miR-199a-5p, hsa-miR-203a-3p, hsa-miR-204-5p, hsa-miR-211-5p, hsa-miR-216a-3p, hsa-miR-218-5p, hsa-miR-219b-3p, hsa-miR-22-3p, hsa-miR-221-3p, hsa-miR-24-3p, hsa-miR-2467-5p, hsa-miR-25-3p, hsa-miR-26a-5p,
hsa-miR-26b-5p, hsa-miR-27a-3p, hsa-miR-28-5p, hsa-miR-2909, hsa-miR-296-3p, hsa-miR-29a-3p, hsa-miR-29b-2-5p, hsa-miR-29b-3p, hsa-miR-302a-5p, hsa-miR-302f, hsa-miR-30a-5p, hsa-miR-30b-3p, hsa-miR-30b-5p, hsa-miR-30c-1-3p, hsa-miR-30c-2-3p, hsa-miR-30c-5p, hsa-miR-30d-5p, hsa-miR-30e-5p, hsa-miR-3130-5p, hsa-miR-3157-5p, hsa-miR-3160-3p, hsa-miR-3161, hsa-miR-3188, hsa-miR-32-5p, hsa-miR-324-3p,
hsa-miR-335-5p, hsa-miR-342-3p, hsa-miR-346, hsa-miR-34a-5p, hsa-miR-34b-3p, hsa-miR-34c-5p, hsa-miR-3617-5p, hsa-miR-363-3p, hsa-miR-367-3p, hsa-miR-3681-3p, hsa-miR-3689a-3p, hsa-miR-3689b-3p, hsa-miR-3689c, hsa-miR-3689d, hsa-miR-3691-3p, hsa-miR-375-3p, hsa-miR-376a-5p, hsa-miR-377-5p, hsa-miR-382-3p, hsa-miR-383-3p, hsa-miR-3934-5p, hsa-miR-3940-5p, hsa-miR-3975, hsa-miR-3978, hsa-miR-410-3p,
hsa-miR-410-5p, hsa-miR-423-3p, hsa-miR-424-5p, hsa-miR-4259, hsa-miR-4286, hsa-miR-4293, hsa-miR-4316, hsa-miR-4318, hsa-miR-4425, hsa-miR-4434, hsa-miR-4443, hsa-miR-4447, hsa-miR-4465, hsa-miR-4472, hsa-miR-4476, hsa-miR-4480, hsa-miR-4482-5p, hsa-miR-4486, hsa-miR-4487, hsa-miR-4507, hsa-miR-4512, hsa-miR-4516, hsa-miR-4525, hsa-miR-4531, hsa-miR-455-3p,
hsa-miR-4649-5p, hsa-miR-4659a-3p, hsa-miR-4659b-3p, hsa-miR-4665-5p, hsa-miR-4677-3p, hsa-miR-4679, hsa-miR-4709-3p, hsa-miR-4710, hsa-miR-4719, hsa-miR-4723-5p, hsa-miR-4728-5p, hsa-miR-4735-5p, hsa-miR-4753-3p, hsa-miR-4760-5p, hsa-miR-4778-3p, hsa-miR-4793-3p, hsa-miR-484, hsa-miR-485-5p, hsa-miR-486-5p, hsa-miR-497-5p, hsa-miR-498-5p, hsa-miR-500a-3p, hsa-miR-5010-5p, hsa-miR-506-3p, hsa-miR-511-3p,
hsa-miR-513b-5p, hsa-miR-5186, hsa-miR-548a-5p, hsa-miR-548ab, hsa-miR-548ad-5p, hsa-miR-548ae-5p, hsa-miR-548ak, hsa-miR-548am-5p, hsa-miR-548ap-5p, hsa-miR-548aq-5p, hsa-miR-548ar-5p, hsa-miR-548as-5p, hsa-miR-548au-5p, hsa-miR-548av-5p, hsa-miR-548ay-5p, hsa-miR-548b-5p, hsa-miR-548bb-5p, hsa-miR-548c-5p, hsa-miR-548d-5p, hsa-miR-548h-5p, hsa-miR-548i, hsa-miR-548j-5p, hsa-miR-548k, hsa-miR-548l, hsa-miR-548o-5p,
hsa-miR-548w, hsa-miR-548y, hsa-miR-558, hsa-miR-5580-3p, hsa-miR-559, hsa-miR-5591-3p, hsa-miR-5697, hsa-miR-5698, hsa-miR-5703, hsa-miR-571, hsa-miR-590-3p, hsa-miR-595, hsa-miR-6086, hsa-miR-6134, hsa-miR-615-3p, hsa-miR-625-5p, hsa-miR-641, hsa-miR-6499-3p, hsa-miR-6515-3p, hsa-miR-6515-5p, hsa-miR-6516-5p, hsa-miR-665, hsa-miR-6729-5p, hsa-miR-6757-3p, hsa-miR-6779-5p,
hsa-miR-6780a-5p, hsa-miR-6785-5p, hsa-miR-6788-5p, hsa-miR-6793-5p, hsa-miR-6799-5p, hsa-miR-6809-3p, hsa-miR-6814-5p, hsa-miR-6838-5p, hsa-miR-6840-3p, hsa-miR-6851-5p, hsa-miR-6870-5p, hsa-miR-6875-3p, hsa-miR-6876-5p, hsa-miR-6880-5p, hsa-miR-6883-5p, hsa-miR-6884-5p, hsa-miR-6894-5p, hsa-miR-6895-5p, hsa-miR-7-5p, hsa-miR-7106-5p, hsa-miR-7111-5p, hsa-miR-7114-5p, hsa-miR-7154-3p, hsa-miR-7160-3p, hsa-miR-764,
hsa-miR-765, hsa-miR-766-5p, hsa-miR-767-5p, hsa-miR-7703, hsa-miR-7847-3p, hsa-miR-7855-5p, hsa-miR-8054, hsa-miR-8061, hsa-miR-887-5p, hsa-miR-92a-2-5p, hsa-miR-92a-3p, hsa-miR-92b-3p, hsa-miR-93-5p, hsa-miR-942-5p, hsa-miR-96-5p

microRNA set: heterochromatin organization (GO:0070828)
